warfarin pharmacokinetics pathway
Rattus norvegicus, Rat Genome Database Pathway Ontology annotations

The pathway of processing - absorption, distribution, metabolism or elimination - of warfarin. Warfarin is used as anticoagulant that antagonizes the vitamin K dependent clotting pathway. Genetic variations can result in changes in the availability of the drug.

Identifier: PW:0000730
Parent terms: is a warfarin drug pathway
Evidence codes: ISO sequence orthology

Genes annotated directly (9):
- Cyp1a1 (cytochrome P450, family 1, subfamily a, polypeptide 1): ISO PMID:26655108
- Cyp1a2 (cytochrome P450, family 1, subfamily a, polypeptide 2): ISO PMID:26655108
- Cyp2c11 (cytochrome P450, subfamily 2, polypeptide 11): ISO PMID:26655108
- Cyp2c6 (cytochrome P450, family 2, subfamily C, polypeptide 6): ISO PMID:26655108
- Cyp2c79 (cytochrome P450, family 2, subfamily c, polypeptide 79): ISO PMID:26655108
- Cyp3a2 (cytochrome P450, family 3, subfamily a, polypeptide 2): ISO PMID:26655108
- Ugt1a1 (UDP glucuronosyltransferase family 1 member A1): ISO PMID:17921187
- Ugt1a8 (UDP glucuronosyltransferase family 1 member A8): ISO PMID:17921187
- Ugt1a9 (UDP glucuronosyltransferase family 1 member A9): ISO PMID:17921187
